Disease: velocardiofacial syndrome
Species: Rattus norvegicus
Database: Rat Genome Database disease ontology annotations
Description: A chromosomal deletion disease that has material basis in da 1.5- to 3.0-Mb hemizygous deletion of chromosome 22q11.2 and that is characterized by variable developmental problems and schizoid features. Haploinsufficiency of the TBX1 gene in particular is responsible for most of the physical malformations.
Identifier: DOID:12583
Synonyms: CHROMOSOME 22q11.2 DELETION SYNDROME; conotruncal anomaly face syndrome/velocardiofacial syndrome; deletion 22q11.2 syndrome; Shprintzen syndrome; Shprintzen VCF syndrome; VCFS
Parent terms: is a 22q11 Deletion Syndrome
Evidence codes: ISO sequence orthology; ISS sequence or structural similarity

Genes annotated directly (2):
- Comt (catechol-O-methyltransferase): ISO from ClinVar PMID:25741868
- Tbx1 (T-box transcription factor 1): ISO from OMIM; ISO PMID:15190012; ISO from ClinVar PMID:17576681; 1 more

Genes annotated directly: ISS from MouseDO (6):
- Trappc10 (trafficking protein particle complex subunit 10)
- Prickle1 (prickle planar cell polarity protein 1)
- Ednra (endothelin receptor type A)
- Mapk1 (mitogen activated protein kinase 1)
- Crkl (CRK like proto-oncogene, adaptor protein)
- Chrd (chordin)
